Relations of Homo sapiens HMGCS1 in curated interaction databases, through Pathway Commons

HMGCS1 interacts with ABAT (BioGRID) [PMID 31536960]; ABL1 (BioGRID) [PMID 19953087]; ACAN (BioGRID) [PMID 19953087]; ACO2 (BioGRID) [PMID 27684187]; ACP6 (BioGRID) [PMID 31536960]; ADAP2 (BioGRID) [PMID 19953087]; AKT1 (BioGRID) [PMID 19953087]; AKT3 (BioGRID) [PMID 19953087]; ANXA5 (BioGRID) [PMID 31536960]; ANXA9 (BioGRID) [PMID 19953087]; AQP9 (BioGRID) [PMID 19953087]; ATP6V1A (BioGRID) [PMID 35831314]; ATP6V1E1 (BioGRID) [PMID 26344197]; B3GNT2 (BioGRID) [PMID 33961781]; BAP1 (BioGRID) [PMID 35446349]; BEAN1 (BioGRID) [PMID 19953087]; BLK (BioGRID) [PMID 19953087]; BMPR1A (BioGRID) [PMID 19953087]; BMPR1B (BioGRID) [PMID 19953087]; BRAF (BioGRID) [PMID 19953087]; BTK (BioGRID) [PMID 19953087]; C18orf21 (BioGRID) [PMID 33961781]; C7orf50 (BioGRID) [PMID 19953087]; C9orf78 (BioGRID) [PMID 35241646]; CAMK1D (BioGRID) [PMID 19953087].
HMGCS1 interacts with CCR1 (BioGRID) [PMID 33961781]; CDC14B (BioGRID) [PMID 33961781]; CDK15 (IntAct/BioGRID) [PMID 28514442, 33961781]; CDK5 (BioGRID) [PMID 19953087]; CDK5R1 (IntAct/BioGRID) [PMID 26186194, 28514442, 33961781]; CERS3 (BioGRID) [PMID 33961781]; CERS5 (BioGRID) [PMID 35271311]; CLN5 (BioGRID) [PMID 23464991]; CS (BioGRID) [PMID 31536960]; CSNK2A1 (BioGRID) [PMID 19953087]; CST1 (BioGRID) [PMID 36369321]; CUEDC1 (BioGRID) [PMID 19953087]; CUL4A (BioGRID) [PMID 32235678]; CUL9 (BioGRID) [PMID 33705438]; DARS1 (BioGRID) [PMID 22939629]; DDX54 (BioGRID) [PMID 19953087]; DIRAS1 (BioGRID) [PMID 19953087]; DNAAF2 (BioGRID) [PMID 19953087]; ECI1 (BioGRID) [PMID 31536960]; EGFR (BioGRID) [PMID 19953087]; EIF5 (BioGRID) [PMID 19953087]; EPRS1 (BioGRID) [PMID 35831314]; ERN1 (BioGRID) [PMID 35271311]; FAM24B (BioGRID) [PMID 33961781]; FGB (IntAct/BioGRID) [PMID 28514442, 33961781].
HMGCS1 interacts with FGF12 (BioGRID) [PMID 19953087]; FGF21 (BioGRID) [PMID 19953087]; FKBP3 (BioGRID) [PMID 19953087]; FLNC (BioGRID) [PMID 35831314]; FLT1 (BioGRID) [PMID 19953087]; FOXJ2 (BioGRID) [PMID 19953087]; FSD1 (IntAct/BioGRID) [PMID 26186194, 28514442, 33961781]; FYN (BioGRID) [PMID 19953087]; G3BP1 (IntAct) [PMID 34901782]; GOT1 (BioGRID) [PMID 33961781]; GPM6A (BioGRID) [PMID 33961781]; GRK2 (BioGRID) [PMID 19953087]; H1-0 (BioGRID) [PMID 19953087]; HEXA (BioGRID) [PMID 35831314]; HMCES (BioGRID) [PMID 19953087]; HNRNPH1 (BioGRID) [PMID 26760575]; HSPA1A (BioGRID) [PMID 32687490]; HSPA1B (BioGRID) [PMID 32687490]; HSPA7 (BioGRID) [PMID 32687490]; HSPA8 (BioGRID) [PMID 32687490]; IARS1 (BioGRID) [PMID 22939629]; IKBKE (IntAct) [PMID 17353931]; IL17F (BioGRID) [PMID 33961781]; IMPDH1 (BioGRID) [PMID 26344197]; INSL4 (BioGRID) [PMID 33961781].
HMGCS1 interacts with ITPK1 (BioGRID) [PMID 35831314]; JMJD6 (BioGRID) [PMID 33684176]; KARS1 (BioGRID) [PMID 22939629]; KCNAB1 (BioGRID) [PMID 19953087]; KCNAB2 (BioGRID) [PMID 19953087]; KIAA1549 (BioGRID) [PMID 19953087]; KLC4 (BioGRID) [PMID 19953087]; KRT18 (BioGRID) [PMID 35831314]; LONP1 (BioGRID) [PMID 35831314]; LRRK2 (IntAct) [PMID 31046837]; LSS (BioGRID) [PMID 35271311]; MAP2 (BioGRID) [PMID 19953087]; MAP2K1 (BioGRID) [PMID 19953087]; MAP3K20 (BioGRID) [PMID 19953087]; MAP3K3 (BioGRID) [PMID 19953087]; MAP3K8 (BioGRID) [PMID 19953087]; MAPK12 (BioGRID) [PMID 19953087]; MAPK3 (BioGRID) [PMID 35831314]; MAPK9 (BioGRID) [PMID 22939629]; MAPKAPK3 (BioGRID) [PMID 19953087]; MAPKAPK5 (BioGRID) [PMID 19953087]; MAPT (IntAct) [PMID 35063084]; MBD5 (IntAct/BioGRID) [PMID 26186194, 28514442, 33961781]; MBNL1 (BioGRID) [PMID 33961781]; MDH1 (BioGRID) [PMID 31536960].
HMGCS1 interacts with MOB3A (BioGRID) [PMID 19953087]; MVD (BioGRID) [PMID 26344197]; NEDD8 (BioGRID) [PMID 26344197]; NFU1 (BioGRID) [PMID 31536960]; NFYA (IntAct/BioGRID) [PMID 26186194, 28514442, 33961781]; NHP2 (BioGRID) [PMID 19953087]; NMD3 (BioGRID) [PMID 26344197]; NR2C2 (BioGRID) [PMID 30463901]; NTRK2 (BioGRID) [PMID 19953087]; NUDT16L1 (BioGRID) [PMID 19953087]; OGT (BioGRID) [PMID 32994395]; OR10H3 (IntAct/BioGRID) [PMID 26186194, 28514442, 33961781]; OR2A4 (BioGRID) [PMID 33961781]; OR5F1 (IntAct/BioGRID) [PMID 26186194, 28514442, 33961781]; OTULIN (BioGRID) [PMID 36398858]; PDGFRA (BioGRID) [PMID 19953087]; PEG10 (BioGRID) [PMID 22939629]; PFN2 (BioGRID) [PMID 22939629]; PHF11 (BioGRID) [PMID 33961781]; PIGT (BioGRID) [PMID 33961781]; PINK1 (BioGRID) [PMID 33961781]; PLEKHA4 (BioGRID) [PMID 31091453]; PLSCR3 (BioGRID) [PMID 19953087]; POLR3D (BioGRID) [PMID 19953087]; PPARD (BioGRID) [PMID 19953087].
HMGCS1 interacts with PPID (BioGRID) [PMID 19953087]; PPP1R14C (IntAct/BioGRID) [PMID 28514442]; PPP2CB (BioGRID) [PMID 26344197]; PPP2R2B (BioGRID) [PMID 33961781]; PRKCD (BioGRID) [PMID 19953087]; PRKN (BioGRID) [PMID 35256949, 35509820]; PRRG1 (BioGRID) [PMID 19953087]; PTGR3 (BioGRID) [PMID 19953087]; RAD23B (BioGRID) [PMID 26344197]; RAPGEF2 (IntAct) [PMID 21765395]; RASL11B (BioGRID) [PMID 19953087]; RCN1 (BioGRID) [PMID 35271311]; REXO2 (BioGRID) [PMID 31536960]; RGS3 (BioGRID) [PMID 19953087]; RIN3 (BioGRID) [PMID 32552912]; RIPPLY3 (BioGRID) [PMID 33961781]; RNF115 (BioGRID) [PMID 33961781]; RNF7 (BioGRID) [PMID 19953087]; RPN2 (BioGRID) [PMID 36168628]; RPS27A (BioGRID) [PMID 33961781]; SARAF (BioGRID) [PMID 33961781]; SCP2 (BioGRID) [PMID 26344197]; SDC1 (IntAct/BioGRID) [PMID 28514442, 33961781]; SEPTIN2 (BioGRID) [PMID 35831314]; SEPTIN7 (BioGRID) [PMID 35831314].
HMGCS1 interacts with SERPINB5 (IntAct/BioGRID) [PMID 26186194, 28514442, 33961781]; SERPIND1 (BioGRID) [PMID 19953087]; SGK2 (BioGRID) [PMID 19953087]; SIVA1 (BioGRID) [PMID 19953087]; SLC22A5 (IntAct/BioGRID) [PMID 28514442, 33961781]; SLC23A2 (BioGRID) [PMID 19953087]; SPANXB1 (BioGRID) [PMID 33961781]; SPC25 (BioGRID) [PMID 35831314]; SPDL1 (BioGRID) [PMID 22939629]; SPG21 (BioGRID) [PMID 22939629]; SPOP (BioGRID) [PMID 28805822]; SRRT (BioGRID) [PMID 33961781]; SSUH2 (BioGRID) [PMID 33961781]; STAC (BioGRID) [PMID 19953087]; STK16 (BioGRID) [PMID 19953087]; STX17 (BioGRID) [PMID 33961781]; TAF1B (BioGRID) [PMID 19953087]; TAF6 (BioGRID) [PMID 35831314]; TCEAL2 (BioGRID) [PMID 19953087]; TCEANC (BioGRID) [PMID 19953087]; TCP10L (BioGRID) [PMID 19953087]; TEC (BioGRID) [PMID 19953087]; TIMM10 (BioGRID) [PMID 19953087]; TLN1 (BioGRID) [PMID 35831314]; TRIM41 (BioGRID) [PMID 19953087].
HMGCS1 interacts with TRIM67 (BioGRID) [PMID 36215168]; TRMT61A (BioGRID) [PMID 35831314]; TRPT1 (BioGRID) [PMID 19953087]; TXNDC5 (BioGRID) [PMID 35831314]; UBA52 (BioGRID) [PMID 33961781]; UBB (BioGRID) [PMID 33961781]; UBC (BioGRID) [PMID 33961781]; UBE2M (BioGRID) [PMID 19953087]; UBOX5 (BioGRID) [PMID 19953087]; UFM1 (BioGRID) [PMID 26344197]; USP5 (BioGRID) [PMID 35831314]; WBP2 (BioGRID) [PMID 19953087]; WEE2-AS1 (BioGRID) [PMID 36168628]; XPNPEP1 (BioGRID) [PMID 26344197]; YY1 (BioGRID) [PMID 19953087]; ZDHHC5 (IntAct) [PMID 31402609]; ZRANB1 (BioGRID) [PMID 35944360].